Set: GOBP_NEUROTRANSMITTER_RECEPTOR_TRANSPORT
Species: Mus musculus
Database: MSigDB 2026.2.Mm, GO biological process
Description: neurotransmitter receptor transport
Exact source: GO:0099637

Members (35):
Akap5 Ap3d1 Arhgap44 Caly Camk2a Clstn1 Cplx1 Dlg3 Epb41l1 Exoc4 Grin2a Grip1 Grip2 Gripap1 Lrrc7 Mapk10 Mylk Myo5b Neto1 Nsg1 Nsg2 Rab11a Rab7 Rab8a Sacm1l
Scrib Slc1a1 Snap23 Snap47 Snx27 Stx3 Stx4a Vamp2 Vamp4 Vps35
